AMP transport
Macaca mulatta, Gene Ontology annotations

The directed movement of AMP, adenosine monophosphate, into, out of or within a cell, or between cells, by means of some agent such as a transporter or pore.

Identifier: GO:0080121
Synonyms: adenosine monophosphate transport
Parent terms: is a purine ribonucleotide transport; is a adenine nucleotide transport
Aspect: biological process
Evidence codes: IEA electronic annotation

Genes annotated directly (2):
- SLC25A17 (solute carrier family 25 member 17): involved in, IEA
- SLC25A42 (solute carrier family 25 member 42): involved in, IEA
